resistance to chemicals: decreased (mitomycin C)
Saccharomyces cerevisiae S288C, Saccharomyces Genome Database phenotype annotations

Parent terms: is a resistance to chemicals: decreased

Genes whose perturbation gives this phenotype (11):
- BCK1 (mitogen-activated protein kinase kinase kinase BCK1): null, homozygous diploid, competitive growth, growth for 5 generations PMID:16121259
- RAD4 (Rad4p): null, homozygous diploid, competitive growth, growth for 5 generations PMID:16121259
- HRQ1 (ATP-dependent 3'-5' DNA helicase): null, classical genetics PMID:24440721; reduction of function, classical genetics PMID:24440721; null, classical genetics, Mitomycin C induces DNA inter-strand crosslinks PMID:32371399; 1 more
- PSO2 (DNA cross-link repair protein PSO2): null, classical genetics PMID:15173006; null, classical genetics, Mitomycin C induces DNA inter-strand crosslinks PMID:32371399; reduction of function, classical genetics, Mitomycin C induces DNA inter-strand crosslinks PMID:32371399
- SMC6 (DNA repair protein SMC6): conditional, classical genetics, semi-permissive temperature (30°C) PMID:15010319
- PPH3 (phosphoprotein phosphatase PP4 catalytic subunit PPH3): null, homozygous diploid, competitive growth, growth for 5 generations PMID:16121259
- SGS1 (ATP-dependent DNA helicase SGS1): null, classical genetics PMID:24440721; reduction of function, classical genetics PMID:24440721; null, classical genetics, Mitomycin C induces DNA inter-strand crosslinks PMID:32371399
- CLA4 (serine/threonine protein kinase CLA4): null, homozygous diploid, competitive growth, growth for 5 generations PMID:16121259
- RAD10 (DNA repair protein RAD10): null, homozygous diploid, competitive growth, growth for 5 generations PMID:16121259
- RAD18 (E3 ubiquitin-protein ligase RAD18): null, homozygous diploid, competitive growth, growth for 5 generations PMID:16121259
- LTE1 (mitotic regulator LTE1): null, homozygous diploid, competitive growth, growth for 5 generations PMID:16121259
